Organism: Danio rerio
Source: Alliance of Genome Resources disease annotations
Evidence codes: IEA electronic annotation

Associated genes (1):
- taf4b (TAF4B RNA polymerase II, TATA box binding protein (TBP)-associated factor): implicated via orthology, IEA based on TAF4B (Hsa)

Disease: spermatogenic failure 13
A spermatogenic failure that is characterized by autosomal recessive inheritance of azoospermia or oligozoospermia that has material basis in mutation in the TAF4B gene on chromosome 18q11.
Identifier: DOID:0070182
Synonyms: SPGF13; TAF4B-RELATED CONDITION
Parent terms: is a autosomal recessive disease; is a spermatogenic failure
